Organism: Homo sapiens
Source: Harmonizome dataset GO Biological Process Annotations 2015
Set type: biological process

Genes (378):
CYP4F2 TPR CNN2 NDFIP1 BMP8A MPV17L ANXA2 CHGA UTS2 LILRB1 DDI2 TNFRSF21 ANXA1 HADH SPINK1 TRIM9 USP17L2 DLG4 NMB COMMD1 MMP9 IL6 C5AR2 INPP5K NLRP12
PSMD9 SSC5D SNX33 GNB5 IL1RN CASQ2 PARP10 CAB39 ADA SERGEF FFAR4 UCP2 LMBRD1 PXK ITGAV AKT2 WNK4 CAV3 C5 TNFSF4 PKD2 EMD RSAD2 STK39 INS
DRD4 TNF IRS1 TWIST1 INSIG1 DRD2 YWHAB PRKCE G3BP2 TXN NR1H2 ANGPT1 RAB11FIP3 PKIA LITAF TNFRSF4 SEMG1 PKIG NEDD4L IL1B UTS2R PTGS2 OSM ACAA2 LGALS3
LRSAM1 TONSL HMGB1 PRKN SFRP4 INHBA PACSIN2 NFKBIA THRA LYPLA1 TBC1D10C IL11 PID1 STXBP3 YRDC SERPINE2 BRAF CD36 SUFU MDFI TFF2 RACK1 PPM1A HTR2A ADRA2A
CRH PICALM ERBB3 LIF PACSIN3 PDE2A SOX4 APOA1 SRI NOTCH1 SPINK13 KCNRG APC2 CARTPT HTR6 SLC18A2 SCAMP5 NDFIP2 LRRTM1 CSK SNX12 DRD3 NR1H3 EPO OSTN
CLIC2 VAMP8 PDE8B CAMK2D FZD1 AKT1 APOC1 RNF207 TCAF2 UACA RGCC ACVR1C HCRT MAPK7 SLC25A5 FGF12 CNR1 OXSR1 HMOX1 BCR MAPT GSTM2 SYTL4 DYRK2 PLA2G10
PTK2B NPFF ANKRD27 OAZ1 FBXW11 CRBN ADCYAP1 IL36RN UNC119 NUP153 REST CD300A CD74 GRM7 FAF1 SREBF2 PPM1B PRKCA GSK3B SIRT4 PTEN FGF23 PSMD10 GSK3A FKBP1A
CRHBP OAZ3 SP100 GHSR MZB1 MTOR ABCG8 PTPN11 RANGAP1 NOS1 TBC1D4 LATS1 VPS4B TRH ATF4 IL33 AXIN2 APOC2 ENPP1 MAOB DPH3 ATP1A2 PROM2 MTMR2 CHP1
ADORA1 LGR4 NPY2R RHBDF1 APOC3 PFKL HRH3 TLR9 FAM3D ANK3 GAS6 BEST3 FOXF1 BMP7 BST2 MIDN RAB33B PTGER4 IL1RAPL1 BTN2A2 RHBDF2 BANK1 HMGCR PBLD PIM3
KCNA5 LRRC32 SNAI2 MAP1B MXI1 PRKD1 LRRTM2 STXBP6 CCDC22 LRRK2 KCNE5 APOA2 SRGN KEL PIK3C2A ITGB1BP1 NRG1 CRYAB CYLD PLN HTR1B SHH ACTN2 NPY5R OXTR
SFRP5 RAP1A FCRL5 PRKAA1 F2R PPIF P2RY1 OPRM1 NOS3 STC1 KCNJ11 NHERF1 FOXP3 ADRA2C NFKBIL1 VAMP3 RAB23 ANXA4 LEP PPP3CA IL10 WWTR1 NFKB1 INHBB SLC30A1
KCNH2 NDUFAF2 MDFIC ABCG5 SPX SNX3 PLA2R1 EGF GPM6B PRKCB SELENOS NF1 TGFB1 ADIPOQ PKDCC ITGB3 CCR2 GSTO1 VPS35 GRB10 IER3 ERP29 TNFRSF9 FAM89B P2RY12
CAV1 DACT3 KCNE1 FLNA CIDEA GCK WWP2 NLRP3 STXBP5L ANO9 SLC35F6 NPVF SLN LYPLAL1 TACR2 TRAT1 SNCA SYT11 INHA RAB11FIP5 FKBP1B GNAO1 F2RL1 IFNA2 BCL2
CABP1 TRIM27 ATXN2 RUBCN CD34 PKD1 TACC3 THBS1 RAP1B CRHR1 DMTN ADRA2B PACSIN1 UCN BARD1 RAB11FIP1 DAB2IP GDI1 CTTNBP2NL CDK5 RAC1 PRTN3 CRY1 VIP IRS2
OAZ2 SFRP1 ARL6IP5 RABGEF1 TRDN SAR1A CSN2 ARF6 COMT PEA15 CORO1A TRIM15 UCN2 SREBF1 NFKBIE ABR ICAM1 AVPR2 EDN1 C1QTNF3 SYT4 NEDD4 GOPC GHRL OXT
PARK7 AGTR2 APOD

Set: negative regulation of transport
Any process that stops, prevents, or reduces the frequency, rate or extent of the directed movement of substances (such as macromolecules, small molecules, ions) into, out of or within a cell, or between cells, by means of some agent such as a transporter or pore. (Gene Ontology, GO_0051051)
Link: http://amigo.geneontology.org/amigo/term/GO:0051051
